Organism: Homo sapiens
Source: Harmonizome dataset HPO Gene-Disease Associations
Set type: phenotype
Association: gene-phenotype associations by mapping disease genes to disease phenotypes
Measurement: association by data aggregation

Genes (11):
FGFR3, MGAT2, NPR2, COL2A1, BMPER, GNPTAB, AMER1, MAN2B1, SC5D, GUSB, RPS6KA3

Gene set: abnormality of the lumbar spine
An abnormality of the lumbar vertebral column. (Human Phenotype Ontology, HP_0100712)
Link: http://compbio.charite.de/hpoweb/showterm?id=HP:0100712
